Organism: Homo sapiens
Source: Harmonizome dataset HuGE Navigator Gene-Phenotype Associations
Set type: phenotype
Association: gene-phenotype associations by automated GWAS curation
Measurement: genetic association by text-mining

Genes (48):
DRD2, TPH2, MTOR, DAOA, DAO, DRD5, COMT, ANKK1, CYP17A1, FKBP5, GCH1, SYNJ1, MAT1A, PPP1R1B, HTR1A, AGER, NRG1, HTR2A, DRD4, TFAP2B, CRHR2, DTNBP1, MAT2A, CRP, DBH,
SLC6A3, SCGB1A1, ADRA2A, CYP19A1, AFG3L2, SLC6A2, SLC6A4, TPH1, HTR6, EGF, LTA, SLC1A2, MDGA2, MAOA, HNMT, SYNJ2, DRD3, BDNF, NPBWR1, DRD1, AR, CYP2A6, MTHFR

Gene set: Personality Tests
